# neuropeptide signaling pathway

Organism: Danio rerio
Source: Gene Ontology annotations
Aspect: biological process
Evidence codes: IBA biological aspect of ancestor; IDA direct assay; IEA electronic annotation; ISS sequence or structural similarity

A G protein-coupled receptor signaling pathway initiated by a neuropeptide binding to its receptor on the surface of a target cell, and ending with the regulation of a downstream cellular process.

Genes annotated directly (2):
- agrp (agouti related neuropeptide): acts upstream of or within, IDA PMID:14709799 | involved in, IBA
- npy2r (neuropeptide Y receptor Y2): acts upstream of or within, ISS PMID:14743318

Genes annotated directly: involved in, IBA (32):
- uts2r4 (urotensin-2 receptor 4)
- galr2b (galanin receptor 2b)
- npbwr2a
- sstr2a (somatostatin receptor 2a)
- pyyb (peptide YYb)
- si:dkey-42l23.2 (si:dkey-42l23.2)
- ltb4r2b (leukotriene B4 receptor 2b)
- npy2rl (neuropeptide Y receptor Y2, like)
- npffr2a (neuropeptide FF receptor 2a)
- nmur1b (neuromedin U receptor 1b)
- sstr3a (somatostatin receptor 3a)
- nmur1a (neuromedin U receptor 1a)
- npy1r (neuropeptide Y receptor Y1)
- npy (neuropeptide Y)
- pyya (peptide YYa)
- mchr2a (melanin concentrating hormone receptor 2a)
- galr1a (galanin receptor 1a)
- cmklr2 (chemerin chemokine-like receptor 2)
- oprd1a (opioid receptor, delta 1a)
- ltb4r2a (leukotriene B4 receptor 2a)
- mchr2b (melanin concentrating hormone receptor 2b)
- galr1b (galanin receptor 1b)
- nppb (natriuretic peptide B)
- gall (galanin-like)
- nppa (natriuretic peptide A)
- oprm1 (opioid receptor, mu 1)
- cckbrb (cholecystokinin B receptor b)
- nts (neurotensin)
- gal (galanin and GMAP prepropeptide)
- uts2r1 (urotensin 2 receptor 1)
- gpr83 (G protein-coupled receptor 83)
- npbwr2b (neuropeptides B/W receptor 2b)

Genes annotated directly: involved in, IEA (14):
galr2a, gpr139, grpr, mc2r, mrap, nmbr, nmur3, npffr1l3, npy8ar, ntsr1, pdyn, pth2, qrfprb, scg5

Genes annotated directly: involved in, IEA; IBA (6):
mchr1a, grp, nmba, mchr1b, pnoca, penka

Identifier: GO:0007218
Synonyms: neuropeptide signalling pathway
Parent terms: is a G protein-coupled receptor signaling pathway
Child terms with annotated genes: galanin-activated signaling pathway (1)
